# Schwannomatosis, Plexiform

Organism: Homo sapiens
Source: DisGeNET, curated associations
Class: Neoplastic Process

Associated genes (5):
- AXL (AXL receptor tyrosine kinase): score 0.30; CTD; 1 papers
- NF1 (neurofibromin 1): score 0.30; CTD; 1 papers
- WT1 (WT1 transcription factor): score 0.30; CTD; 1 papers
- EED (embryonic ectoderm development): score 0.30; CTD; 1 papers
- SUZ12 (SUZ12 polycomb repressive complex 2 subunit): score 0.30; CTD; 1 papers

UMLS: C0751374
